Organism: Homo sapiens
Source: miEAA, NPInter precursor

microRNAs (4):
- hsa-mir-206
- hsa-mir-24-1
- hsa-mir-29c
- hsa-mir-6766

microRNA set: NONHSAG015896
